Hydrogen peroxide (HMDB03125)
Homo sapiens, Enrichr library HMDB Metabolites

Set type: enzymes and proteins linked to a metabolite
Resource: http://www.hmdb.ca/downloads

Genes (42):
- ACOX1 (acyl-CoA oxidase 1)
- ACOX3 (acyl-CoA oxidase 3, pristanoyl)
- AOC1 (amine oxidase copper containing 1)
- AOC2 (amine oxidase copper containing 2)
- AOC3 (amine oxidase copper containing 3)
- AOX1 (aldehyde oxidase 1)
- APP (amyloid beta precursor protein)
- CAT (catalase)
- DAO (D-amino acid oxidase)
- DDO (D-aspartate oxidase)
- DHODH (dihydroorotate dehydrogenase (quinone))
- DUOX1 (dual oxidase 1)
- DUOX2 (dual oxidase 2)
- EPX (eosinophil peroxidase)
- GPX1 (glutathione peroxidase 1)
- GPX2 (glutathione peroxidase 2)
- GPX3 (glutathione peroxidase 3)
- GPX4 (glutathione peroxidase 4)
- GPX5 (glutathione peroxidase 5)
- GPX6 (glutathione peroxidase 6)
- GPX7 (glutathione peroxidase 7)
- HAO1 (hydroxyacid oxidase 1)
- HAO2 (hydroxyacid oxidase 2)
- LOX (lysyl oxidase)
- LPO (lactoperoxidase)
- MAOA (monoamine oxidase A)
- MAOB (monoamine oxidase B)
- MPO (myeloperoxidase)
- NOXA1 (NADPH oxidase activator 1)
- NOXO1 (NADPH oxidase organizer 1)
- PCYOX1 (prenylcysteine oxidase 1)
- PIPOX (pipecolic acid and sarcosine oxidase)
- PNPO (pyridoxamine 5'-phosphate oxidase)
- PRDX5 (peroxiredoxin 5)
- PRDX6 (peroxiredoxin 6)
- RP11-122K13.11
- SOD1 (superoxide dismutase 1)
- SOD2 (superoxide dismutase 2)
- SOD3 (superoxide dismutase 3)
- SUOX (sulfite oxidase)
- TPO (thyroid peroxidase)
- XDH (xanthine dehydrogenase)
